Organism: Bos taurus
Source: Gene Ontology annotations
Aspect: biological process
Evidence codes: ISS sequence or structural similarity

Genes annotated directly (1):
- ADIPOQ (adiponectin, C1Q and collagen domain containing): involved in, ISS

GO term: negative regulation of metanephric mesenchymal cell migration
Any process that stops, prevents or reduces the frequency, rate or extent of metanephric mesenchymal cell migration.
Identifier: GO:2000590
Parent terms: is a negative regulation of cell migration; is a negative regulation of metanephros development; is a regulation of metanephric mesenchymal cell migration
Regulates: negatively regulates metanephric mesenchymal cell migration
